GO term: ACA codon-amino acid adaptor activity
Species: Candida dubliniensis CD36
Database: Gene Ontology annotations
Description: A triplet codon-amino acid adaptor activity that recognizes an ACA codon.
Identifier: GO:0033439
Parent terms: is a triplet codon-amino acid adaptor activity
Aspect: molecular function
Evidence codes: ISM sequence model

Genes annotated directly (2):
- tT(UGU)1: enables, ISM PMID:9023104
- tT(UGU)2: enables, ISM PMID:9023104
